# retinoid binding

Organism: Xenopus laevis
Source: Gene Ontology annotations
Aspect: molecular function
Evidence codes: IEA electronic annotation

Binding to a retinoid, a class of isoprenoids that contain or are derived from four prenyl groups linked head-to-tail. Retinoids include retinol and retinal and structurally similar natural derivatives or synthetic compounds, but need not have vitamin A activity.

Genes annotated directly (3):
- rbp4.L (retinol binding protein 4 L homeolog): enables, IEA
- rbp4.S (retinol binding protein 4 S homeolog): enables, IEA
- rbp4l.L (retinol binding protein 4, like L homeolog): enables, IEA

Further genes annotated to more specific terms (3):
opn5.L, opn5.S, rho.2.L

Identifier: GO:0005501
Parent terms: is a isoprenoid binding
Child terms with annotated genes: retinal binding (3)
